developmental and epileptic encephalopathy 46
Drosophila melanogaster, Alliance of Genome Resources disease annotations

A developmental and epileptic encephalopathy characterized by onset in the first months or years of life of intractable seizures, global developmental delay, failure to thrive, hypotonia, hyperreflexia, and variably impaired intellectual development that has material basis in heterozygous mutation in the GRIN2D gene on chromosome 19q13.

Identifier: DOID:0080456
Synonyms: DEE46; early infantile epileptic encephalopathy 46; EIEE46; GRIN2D-RELATED CONDITION
Parent terms: is a early infantile epileptic encephalopathy; is a autosomal dominant disease; is a developmental and epileptic encephalopathy
Evidence codes: IEA electronic annotation

Associated genes (1):
- Nmdar2 (NMDA receptor 2): implicated via orthology, IEA based on GRIN2D (Hsa), Grin2d (Mmu)
